# RERFLCAD1 LUNG

Organism: Homo sapiens
Source: Enrichr library Cancer Cell Line Encyclopedia
Set type: genes highly expressed in a cancer cell line relative to other lines
Resource: https://portals.broadinstitute.org/ccle/home

Genes (78):
UNC5CL TRAV39 CH25H NSUN7 MIR29C ACOXL ZNF90 RYR1 NLRP12 VSTM2L SFTPB WBP2NL LMO3 HOPX TLX1 NAPSA DDX47 SLC34A2 SLC6A14 MERTK BLID KLRF1 NKX2-1-AS1 SLC37A2 ZNF117
LOC100507218 SCEL HOXD1 EDNRA NGEF STK32A ST8SIA1 MC4R RANBP9 FBLN7 IFITM10 IFNA8 WFDC3 CAVIN2 LOC100507429 RORC LOC100652770 VPS52 WFDC10B TRIM55 NEBL DNTTIP1 ADGRF5 ARHGAP20 SPX
SFTPA2 ESYT3 SPINK2 NKX2-1 ATP11A IL37 FMO5 PNLDC1 TMEM61 LMO7 CERT1 UTS2 F13A1 PON3 PFKFB2 MMP28 FBP1 SFTA3 LPIN2 SLAIN2 B3GNT6 SDR16C5 HLA-G MPRIP AFAP1-AS1
RP1 CMAS VSIG1
